peroxisome biogenesis disorder type 3B
Homo sapiens, GenCC gene-disease validity submissions

Identifier: MONDO:0009959

Genes (1):
- PEX12 (peroxisomal biogenesis factor 12): definitive (autosomal recessive, G2P)
